Gene list: GOBP_REGULATION_OF_CARBOHYDRATE_BIOSYNTHETIC_PROCESS
Species: Homo sapiens
Database: MSigDB 2026.2.Hs, GO biological process
Description: regulation of carbohydrate biosynthetic process
Exact source: GO:0043255

Members (92):
MIR15B, EGF, SIRT6, SELENOS, C1QTNF3, NFKB1, SDHAF3, ENPP1, TCF7L2, CREB1, DYRK2, PRKAG1, GSK3A, IGF1, INSR, MIR195, CTDSPL2, PPP1CA, GPER1, SORBS1, P2RY6, PDK2, PPARGC1A, TGFB1, PLEK,
ZNF692, PPP1R3B, NTSR1, SNCA, GNMT, PRKAG2, AVPR1B, USP7, MTCL2, PTH1R, PRKACA, GSK3B, ADIPOQ, PTPN2, KAT2A, GCK, SIRT1, LHCGR, PPP1R3E, PPP1R3A, PRKAG3, GRB10, ADCYAP1R1, MIR103A1, CLK2,
DGAT2, HAS2, GCG, IRS2, CD244, IRS1, AKT1, MIR107, INPP5K, FOXO1, DGKQ, PPP1R3F, PASK, ARPP19, PTH, SIRT7, PPP1R3C, PPP1R3D, MST1, DDB1, EP300, PPP1R3G, PDGFB, SIK1, EPM2AIP1,
FBP1, CRY1, IGF2, MIR1271, C1QTNF12, INS, P2RY1, PGP, ACADM, ERFE, CLTC, NR0B1, AKT2, KHK, AP2A1, NNMT, OGT
